Organism: Homo sapiens
Source: Harmonizome dataset DISEASES Text-mining Gene-Disease Association Evidence Scores
Set type: disease
Association: gene-disease associations from automated text-mining of biomedical literature
Measurement: association by text-mining

Genes (19):
- MMP24 (matrix metallopeptidase 24)
- MMP15 (matrix metallopeptidase 15)
- CCL3L1 (C-C motif chemokine ligand 3 like 1)
- MMP16 (matrix metallopeptidase 16)
- MICB (MHC class I polypeptide-related sequence B)
- CCL4L2 (C-C motif chemokine ligand 4 like 2)
- CCL4L1 (C-C motif chemokine ligand 4 like 1)
- CD209 (CD209 molecule)
- MMP10 (matrix metallopeptidase 10)
- C1S (complement C1s)
- CFB (complement factor B)
- FCGR2A (Fc gamma receptor IIa)
- MICA (MHC class I polypeptide-related sequence A)
- CCL4 (C-C motif chemokine ligand 4)
- MMP12 (matrix metallopeptidase 12)
- CCL5 (C-C motif chemokine ligand 5)
- MMP8 (matrix metallopeptidase 8)
- CD80 (CD80 molecule)
- TIMP1 (TIMP metallopeptidase inhibitor 1)

Gene list: asymptomatic dengue
A dengue disease that results_in infection, has_material_basis_in Dengue virus [NCBITaxon:12637] with four serotypes (Dengue virus 1, 2, 3 and 4), which are transmitted_by Aedes mosquito bite. The infection has no manifestations of symptoms. (Human Disease Ontology, DOID_0050143)
